Transcription factor: HOXA11 (homeobox A11)
Species: Homo sapiens
Database: ChEA3 tissue library, all tissues
Content: genes co-expressed with the factor in samples of this tissue

Co-expressed genes (300):
HOXD13, HOXA10, SGCD, ZNF703, ASS1P5, RP11-747H7.1, GCNT2P1, CICP19, CDC42EP3P1, MMP20, RP11-1148O4.1, ZNF562, HOXA13, FOXC1, TUBB8P1, OFD1P17, RP11-420J11.1, MAN1A2P1, RP4-738P11.4, MARK2P8, PPP1R8P1, AC073135.8, CICP6, AWAT1, AEN,
RBM17P2, CKBP1, DUXAP1, TMCC3, VWC2, RP11-298A10.1, ZNF503, GABRA6, COX4I1P1, SPHK2, RP11-641C17.4, AC005758.1, CDKN2A, RP11-747H12.5, CNGA1, OPN5, RP11-487I5.4, CDC42EP1, CTD-2012B7.1, RP1-102G20.4, MKX, TWIST2, FBXO47, CEP78, RPS8,
YAP1, RPS4XP21, RP11-479F13.1, POLR1B, DNAAF2, ZNF598, EN2, SLC26A5, AC007679.4, GAS1, RPS15AP36, ISL2, HOXA9, ATAD3A, RP11-478H16.1, ACER2, MAZ, RP11-351O1.4, CTD-3233P19.8, ADAM33, OSR2, SAMD11, SSX6P, RP11-206P5.2, ADGRA2,
UBE2M, ZFYVE19, OVOL3, ESX1, CDT1, CDC27, ALYREF, SCARF2, HMX1, GAL3ST2, HOXA5, H2AX, NEUROG3, GAL, VIT, SDHDP6, NME2, ADAMTS1, ZMYND19, ZNF969P, IRAK1, VAX1, ZNF768, HOXD10, GDPD3,
TFAMP1, IRF2BP1, HOXD11, R3HDM2P2, CTD-2353N24.1, FBXL19, MRGPRF, RNF40, U2AF2, MTCYBP21, RP11-345I18.4, COL12A1, HOXC4, BNC2, SYDE1, POLR3DP1, SENP3, RP11-346J10.2, ZNF282, CITED2, ENPP7P14, CSNK1E, HEBP2, RPS20P4, TBX3,
B3GNT5, NELFB, LRP3, ZSCAN22, SLC25A10, KIF7, HOXD9, CYP4F22, RAC3, DVL1, HOXC11, KHSRP, ZDHHC8, UBE2S, FKBP10, ICMT, HOXB6, RANBP1, KLHL15, EEF2, MNX1, CTU1, MYBBP1A, TBX1, RPS2,
CEMIP, B4GALT2, IRS4, LMNB2, TFDP1, RP11-166J22.1, TNN, STUB1, PTBP1, SF3A2, PIP5K1A, PWP2, CTD-2372A4.1, PARVA, SLC4A2, AKT1S1, LRRC59, HES4, MRC2, HOXC10, PGAM5, NAA10, PCOLCE, TRIP6, TDRD5,
ADCK2, PRDM6, COL6A2, ZNF205, MROH9, COL16A1, SH3PXD2A, LGI1, FBLN5, DDX54, FOXD1, SLC1A5, MYLK, SRM, JAG2, PPP1R14B, ADAT3, VASN, AC009336.19, TCOF1, TMEM250, FBRSL1, MBD3, RPL36A-HNRNPH2, PES1,
MARVELD1, C5orf63, ZNF777, LAMC1, EVC, SETD1A, CD248, NT5DC2, SCAF1, MRRF, TNFRSF11B, TAOK2, TVP23BP1, EFEMP2, EIF4G1, GJD3, IGFBP6, COL1A1, HDLBP, MTA1, RBM42, RAB11FIP5, MEPCE, ALDH1L2, CLUH,
CDKN2C, ADRA2C, C1QBP, TOMM40, MXRA8, CENPB, ADAMTS20, RANGAP1, TPM2, E2F1, DHX37, PIWIL2, HNRNPUL1, PAMR1, CHERP, MYO1C, USP53, GTF3C1, H1-10, EIF3B, PITX1, RP11-141P6.1, NKX2-4, COL5A1, THOP1,
YBX3, FRMD6, RCC1, CTD-2649C14.1, SERPINH1, LRFN4, MRPL12, CDC27P1, PODN, NOP14, HOXC13, LINC02693, DUS1L, NID1, KANK2, COL6A1, PSG5, RECK, RCC1L, SMAD6, EIF5A, RP11-456N14.6, PRRX2, HCFC1, PKMP4,
RP6-24A23.6, HNRNPL, FOXF2, CCDC86, CTB-50L17.10, CDK16, SCB-64M4.1, CAVIN1, RRP1B, EXT1, RP11-1212A22.7, UBE3C, YBX1, MYL9, ADCY10P1, PTK7, EHD2, LRRC45, SLC2A4RG, PRPF19, PRRC2A, RRP1, MYH16, DKK1, DDR2
